# Robinow syndrome

Organism: Homo sapiens
Source: Enrichr library Jensen DISEASES
Set type: genes associated with a disease
Resource: http://diseases.jensenlab.org/

Genes (11):
- DAZAP2 (DAZ associated protein 2)
- DVL3 (dishevelled segment polarity protein 3)
- LINC-ROR (long independently transcribed non-coding RNA, regulator of reprogramming)
- FZD1 (frizzled class receptor 1)
- VANGL2 (VANGL planar cell polarity protein 2)
- RYK (receptor like tyrosine kinase)
- DVL2 (dishevelled segment polarity protein 2)
- ROR2 (ROR family WNT receptor 2)
- DVL1 (dishevelled segment polarity protein 1)
- INSL3 (insulin like 3)
- PRICKLE1 (prickle planar cell polarity protein 1)
